# PMC9811798-12859 2022 5114 MOESM2 ESM.xlsx-Supplementary Table S3-UKB-Supplementary Table S3 Significant Genes Identified By OWC aSPU GATES sumSTAAR And GW In UKB Data MASTL

Organism: Homo sapiens
Source: Enrichr library Rummagene kinases
Set type: gene sets mined from supplementary tables of open-access papers
Resource: https://rummagene.com/

Genes (230):
AP3S2, ABCC8, ADAM30, GCKR, HNF1A, SORCS2, ZFP36L2, ATP2A3, MAGI2, RBFOX1, WFS1, ADCY5, MACROD1, MICA, ST6GAL1, IGF2BP2, CCND2, DAND5, COBLL1, ROBO2, IP6K1, FTO, RETREG3, ANK1, CDC123,
CAMKV, HSD17B1, CDKN2A, HLA-DQB2, CHMP4BP1, NQO1, HIVEP2, USP44, NOB1, INS, NOTCH2, CNTNAP2, RAD23A, SGCB, MACF1, CDH13, FAM89B, DCUN1D4, HLA-DOB, PTPRT, TRAIP, DGKB, ABCB10, MICB, TP53INP1,
UBA7, THOC7, MARCHF5, NUDT5, ANPEP, DLGAP1, COASY, LRP1B, FKBPL, PSMD6, ZNRD2, ETS1, KIF11, BCAR1, NKX6-3, STARD10, SELE, KLF14, TMEM45B, TMEM132D, MACROD2, DNASE2, WHRN, VTI1A, AS3MT,
DPP6, SUGP1, GPR137B, SYN2, HLA-DRB1, HNF4A, KLF1, NELL1, HLA-DQA2, SLCO4C1, CADPS, WWP2, SNRPD2, C1GALT1, CTRB1, FGFR3, CNTN4, PPM1G, DPH6, SLC9A9, CACNA1C, ATXN7, DOCK1, GMPPB, INTS8,
CTNNA2, TFAP2B, GPAT4, PROX1, CENPW, GADD45GIP1, NRXN3, CBX1, SSR1, TGFBR3L, SNX11, INKA1, CDHR4, LRRC8E, RREB1, RSPO3, MLX, NFRKB, TCF7L2, HLA-DQB1, IDE, NUCB2, GIPR, HLA-DRB4, GPR4,
CDSN, KCNJ11, LTBP3, CDKAL1, SYCE2, CLBA1, ZKSCAN5, PRKG1, NFKBIL1, SUPT7L, AADACL2, GLIS3, THADA, ZNF341, ARAP1, SCYL1, GCDH, GIP, HHEX, DPY19L4, EML2, IFNGR2, ATP6V1G2, EHBP1L1, UBE3C,
MST1L, ATF6B, CTRB2, HNF1B, PEAK1, CTNNA3, ADRB1, NRBP1, NUP133, AMIGO3, LPP, PLEKHH2, ZMIZ1, PSMB8, ANKFY1, HLA-DRB3, CDKN2B, TNF, ITGA1, AIF1, METAP2, HERC1, QPCTL, DDX39B, ARPIN,
ZNF394, LARGE1, FNDC4, SNAPC2, FCHSD2, NALF1, PSMC3IP, SLC30A8, CCNE2, TLE1, MST1, RBL2, OPCML, TEX14, CHMP4B, SPPL3, MAP2K7, NFAT5, PPP2R2C, HMG20A, ASL, WWOX, ANKH, CALR, RBM5,
HLA-DQA1, CWH43, GNAS, JAZF1, E2F3, MAST1, UBE2E2, PRR15L, PABPC4, HLA-DRB5, SLC4A1AP, CTXN1, SNUPN, NPAS3, RNF123, AKTIP, CPEB3, FARSA, TH, NTM, PSMB9, MTNR1B, IFT172, HMGA2, FBXO46,
TAP2, TENM3, PPARG, KCNQ1, TAP1

Study: PMC9811798
